Organism: Homo sapiens
Source: Harmonizome dataset NURSA Protein Complexes
Set type: protein complex
Association: protein-protein complex associations by identification of protein in complex recovered using IP-MS
Measurement: protein complex by immuno-precipitation followed by mass spectrometry

Genes (143):
HSPA8, RPL11, RPL35, PARP1, GEMIN5, RIF1, FLNA, RPL21, DDX52, HCFC1, RANBP2, KIF21A, RBM25, HSPA5, PABPC1, HNRNPM, ACTB, HSPB1, PRKDC, RFC3, RFX5, RPLP0, NOP56, NDRG1, RBM15,
MTREX, DYNC1H1, AHNAK, TRIM28, TUBB, LYZ, EXOSC10, KPNB1, VIM, P4HB, PDIA6, NHP2, TUBB3, DDX50, DDB1, RPL7, TPR, NPM1, HNRNPUL2, CCAR1, MKI67, ACTC1, HDAC1, CTTNBP2NL, PCBP1,
NUMA1, PCBP2, PRPF4, MDC1, MTA2, RFX1, C4B, TP53BP1, CDC5L, RPS3, U2AF1, CAPZA1, RPL13, DKC1, FBXL16, RPS27A, ATM, EEF1G, HSPA9, CD2AP, POLR1G, HSPA1B, SPATS2, H2BC10, HSP90AB1,
TOP2A, RPL28, DDX17, TRAF2, EIF2S1, H2AC8, RPL7A, KCNN3, RPL27, TUBA3E, TUBB4B, RFC2, SPTBN1, SP1, ALYREF, HNRNPU, SMARCA5, HNRNPA1, ILF3, FIP1L1, SNRNP200, UBR5, CIT, RPL31, SMARCC2,
ANXA2, HSPA1L, DIAPH1, MATR3, ARID2, TARDBP, H1-3, EEF1D, LOC100130673, U2SURP, SKP1, CSTA, PUF60, RPLP2, HNRNPK, DHX9, DDX21, CALML5, RARS1, DSG1, SMC3, PPP4C, TOP1, EPRS1, DDX5,
SRP14, GTF3C2, PPARGC1B, DIDO1, TOP2B, KIFC1, RACGAP1, WDHD1, SPAG5, PLOD3, H1-10, RPS8, USP39, SF3B2, TUBA1B, RPLP1, LMNA, S100A9

Set: SC-67285 (PPARGC1B)
